microRNA set: GO0004303 estradiol 17 beta dehydrogenase activity
Species: Mus musculus
Database: miEAA, miRWalk GO mature

microRNAs (1):
mmu-miR-17-5p
